sperm capacitation
Drosophila melanogaster, Gene Ontology annotations

A process required for sperm to reach fertilization competence. Sperm undergo an incompletely understood series of morphological and molecular maturational processes, termed capacitation, involving, among other processes, protein tyrosine phosphorylation and increased intracellular calcium.

Identifier: GO:0048240
Parent terms: is a developmental process involved in reproduction; is a cellular process involved in reproduction in multicellular organism; is a cell maturation; part of spermatid development
Aspect: biological process
Evidence codes: IBA biological aspect of ancestor; IMP mutant phenotype

Genes annotated directly (2):
- mfr (misfire): involved in, IMP PMID:17386097
- Hydr2 (alpha/beta hydrolase2): involved in, IBA
